Disease: Pitt-Hopkins-like syndrome 2
Species: Xenopus tropicalis
Database: Alliance of Genome Resources disease annotations
Description: A syndromic intellectual disability characterized by developmental delay and intellectual disability with many patients also displaying infantile hypotonia and autistic features that has material basis in compound heterozygous or homozygous mutation in the NRXN1 gene on chromosome 2p16.3.
Identifier: DOID:0111332
Synonyms: NRXN1-RELATED SEVERE NEURODEVELOPMENTAL DISORDER-MOTOR STEREOTYPIES-CHRONIC CONSTIPATION-SLEEP-WAKE CYCLE DISTURBANCE; PTHSL2
Parent terms: is a autosomal recessive disease; is a syndromic intellectual disability; is a Pitt-Hopkins syndrome
Evidence codes: IEA electronic annotation

Associated genes (1):
- nrxn1 (neurexin 1): implicated via orthology, IEA based on NRXN1 (Hsa)
